microRNA set: Highly expressed in Corona radiata
Species: Rattus norvegicus
Database: miEAA, Cellular miRNAome Highly expressed mature

microRNAs (5):
- rno-let-7b-5p
- rno-let-7c-5p
- rno-let-7e-5p
- rno-let-7f-5p
- rno-miR-202-5p
